BL2785 (PSMC5)
Homo sapiens, Harmonizome dataset NURSA Protein Complexes

Set type: protein complex
Association: protein-protein complex associations by identification of protein in complex recovered using IP-MS
Measurement: protein complex by immuno-precipitation followed by mass spectrometry

Genes (98):
- HSPA8 (heat shock protein family A (Hsp70) member 8)
- WARS1 (tryptophanyl-tRNA synthetase 1)
- HNRNPU (heterogeneous nuclear ribonucleoprotein U)
- PSMD6 (proteasome 26S subunit, non-ATPase 6)
- TOX3 (TOX high mobility group box family member 3)
- NUP214 (nucleoporin 214)
- HAS1 (hyaluronan synthase 1)
- EP400 (E1A binding protein p400)
- SMARCE1 (SWI/SNF related BAF chromatin remodeling complex subunit E1)
- RABL6 (RAB, member RAS oncogene family like 6)
- MYCL (MYCL proto-oncogene, bHLH transcription factor)
- TPR (translocated promoter region, nuclear basket protein)
- PSMD13 (proteasome 26S subunit, non-ATPase 13)
- HNRNPH2 (heterogeneous nuclear ribonucleoprotein H2)
- PSMC6 (proteasome 26S subunit, ATPase 6)
- MAD1L1 (mitotic arrest deficient 1 like 1)
- PSMD8 (proteasome 26S subunit, non-ATPase 8)
- GAPDH (glyceraldehyde-3-phosphate dehydrogenase)
- MYH11 (myosin heavy chain 11)
- PAAF1 (proteasomal ATPase associated factor 1)
- FLNA (filamin A)
- RANBP2 (RAN binding protein 2)
- HNRNPR (heterogeneous nuclear ribonucleoprotein R)
- PSMC3 (proteasome 26S subunit, ATPase 3)
- GIGYF2 (GRB10 interacting GYF protein 2)
- HSPA9 (heat shock protein family A (Hsp70) member 9)
- PSMC2 (proteasome 26S subunit, ATPase 2)
- PSMD1 (proteasome 26S subunit, non-ATPase 1)
- DYNC1H1 (dynein cytoplasmic 1 heavy chain 1)
- HSPA5 (heat shock protein family A (Hsp70) member 5)
- PSMC4 (proteasome 26S subunit, ATPase 4)
- FCHSD1 (FCH and double SH3 domains 1)
- SPTBN1 (spectrin beta, non-erythrocytic 1)
- PSMC1 (proteasome 26S subunit, ATPase 1)
- PSMC5 (proteasome 26S subunit, ATPase 5)
- HNRNPK (heterogeneous nuclear ribonucleoprotein K)
- TUBB3 (tubulin beta 3 class III)
- LGALS7B (galectin 7B)
- DDX17 (DEAD-box helicase 17)
- HSPA1B (heat shock protein family A (Hsp70) member 1B)
- SF3B1 (splicing factor 3b subunit 1)
- MYH9 (myosin heavy chain 9)
- DLST (dihydrolipoamide S-succinyltransferase)
- MTCL1 (microtubule crosslinking factor 1)
- DPF2 (double PHD fingers 2)
- SLTM (SAFB like transcription modulator)
- SNRNP200 (small nuclear ribonucleoprotein U5 subunit 200)
- RUVBL1 (RuvB like AAA ATPase 1)
- SMARCA4 (SWI/SNF related BAF chromatin remodeling complex subunit ATPase 4)
- TP53BP1 (tumor protein p53 binding protein 1)
- HSPA6 (heat shock protein family A (Hsp70) member 6)
- PSMD11 (proteasome 26S subunit, non-ATPase 11)
- PSMD14 (proteasome 26S subunit, non-ATPase 14)
- ARID1B (AT-rich interaction domain 1B)
- S100A9 (S100 calcium binding protein A9)
- VAC14 (VAC14 component of PIKFYVE complex)
- PSMD12 (proteasome 26S subunit, non-ATPase 12)
- SMARCC2 (SWI/SNF related BAF chromatin remodeling complex subunit C2)
- HNRNPA2B1 (heterogeneous nuclear ribonucleoprotein A2/B1)
- EEF1A1 (eukaryotic translation elongation factor 1 alpha 1)
- CKAP5 (cytoskeleton associated protein 5)
- NOLC1 (nucleolar and coiled-body phosphoprotein 1)
- TUBB (tubulin beta class I)
- TARDBP (TAR DNA binding protein)
- HNRNPM (heterogeneous nuclear ribonucleoprotein M)
- PARN (poly(A)-specific ribonuclease)
- SPTAN1 (spectrin alpha, non-erythrocytic 1)
- PSMD4 (proteasome 26S subunit ubiquitin receptor, non-ATPase 4)
- NUMA1 (nuclear mitotic apparatus protein 1)
- DLAT (dihydrolipoamide S-acetyltransferase)
- ACTG1 (actin gamma 1)
- DCD (dermcidin)
- PSMD2 (proteasome 26S subunit ubiquitin receptor, non-ATPase 2)
- HCFC1 (host cell factor C1)
- PSMD7 (proteasome 26S subunit, non-ATPase 7)
- DLD (dihydrolipoamide dehydrogenase)
- B3GLCT (beta 3-glucosyltransferase)
- ACTL6A (actin like 6A)
- PSMD3 (proteasome 26S subunit, non-ATPase 3)
- HSP90B1 (heat shock protein 90 beta family member 1)
- S100A7 (S100 calcium binding protein A7)
- TUBB2B (tubulin beta 2B class IIb)
- KGD4 (alpha-ketoglutarate dehydrogenase subunit 4)
- DSP (desmoplakin)
- MATR3 (matrin 3)
- TCOF1 (treacle ribosome biogenesis factor 1)
- ARID1A (AT-rich interaction domain 1A)
- LMNA (lamin A/C)
- OGDH (oxoglutarate dehydrogenase)
- HNRNPAB (heterogeneous nuclear ribonucleoprotein A/B)
- ANXA2 (annexin A2)
- PIKFYVE (phosphoinositide kinase, FYVE-type zinc finger containing)
- PSMD5 (proteasome 26S subunit, non-ATPase 5)
- PDHX (pyruvate dehydrogenase complex component X)
- TUBA1C (tubulin alpha 1c)
- ZC3H18 (zinc finger CCCH-type containing 18)
- RIF1 (replication timing regulatory factor 1)
- EPRS1 (glutamyl-prolyl-tRNA synthetase 1)
